Organism: Mus musculus
Source: Gene Ontology annotations
Aspect: molecular function
Evidence codes: IDA direct assay; IEA electronic annotation; ISO sequence orthology

Genes annotated directly (4):
- Npy2r: enables, IDA PMID:10698177; IDA PMID:8914576; IEA; ISO
- Npy6r: enables, IDA PMID:10698177; IEA
- Npy5r: enables, IDA PMID:10698177; IDA PMID:9802393; IEA; ISO
- Npy1r: enables, IDA PMID:10698177; IEA

Genes annotated directly: enables, IEA (8):
Gpr83 Npy4r Pgr15l Prlhr Prokr1 Prokr2 Qrfpr Qrfprl

GO term: neuropeptide Y receptor activity
Combining with neuropeptide Y to initiate a change in cell activity.
Identifier: GO:0004983
Parent terms: is a neuropeptide receptor activity
Child terms with annotated genes: peptide YY receptor activity (6); pancreatic polypeptide receptor activity (3)
